protein localization to juxtaparanode region of axon (GO:0071205)
Mus musculus, miEAA, GO Annotations indirect mature

microRNAs (27):
mmu-miR-150-5p, mmu-miR-294-3p, mmu-miR-105, mmu-miR-136-5p, mmu-miR-541-5p, mmu-miR-302a-3p, mmu-miR-539-5p, mmu-miR-34b-5p, mmu-miR-3064-5p, mmu-miR-291a-3p, mmu-miR-743b-3p, mmu-miR-129-1-3p, mmu-miR-1896, mmu-miR-340-5p, mmu-miR-706, mmu-miR-327, mmu-miR-5127, mmu-miR-124-3p, mmu-let-7b-5p, mmu-miR-302b-3p, mmu-miR-302d-3p, mmu-miR-3085-3p, mmu-miR-15a-5p, mmu-miR-295-3p, mmu-miR-743a-3p,
mmu-miR-532-3p, mmu-miR-129-2-3p
